Transcription factor: Nr2f6 (nuclear receptor subfamily 2, group F, member 6)
Species: Mus musculus
Database: TFLink, small- and large-scale evidence

Targets (3):
Ren1, Il17a, Oxt
